# negative regulation of immune system process

Organism: Sus scrofa
Source: Gene Ontology annotations
Aspect: biological process
Evidence codes: IEA electronic annotation; ISS sequence or structural similarity

Any process that stops, prevents, or reduces the frequency, rate, or extent of an immune system process.

Genes annotated directly (4):
- NLRC3 (NLR family CARD domain containing 3): involved in, IEA
- IFNB1 (interferon beta 1): involved in, IEA
- CD22 (CD22 molecule): involved in, IEA
- SOX9 (SRY-box transcription factor 9): involved in, IEA; ISS

Further genes annotated to more specific terms (281):
A0A287BA94, A0A287BLF6, A0A8W4FF84, A2M, AARS2, ABHD17A, ABHD8, ACOD1, ADIPOQ, ADTRP, AHR, ALOX15, ANXA1, APCS, APOD, ARG1, ARG2, ARRB2, ASCL2, ATG5, ATM, BANF1, BCR, BPI, BTRC,
C1QC, C4BPB, C5, C5AR2, CACTIN, CBFB, CBL, CCL2, CCL25, CCL28, CCL3L1, CCN3, CCR2, CD200, CD27, CD274, CD46, CD5, CD59, CD69, CD84, CDK6, CEP63, CLEC12B, CLNK,
CLU, CST7, CTLA4, CX3CR1, CXCL12, DAB2IP, DAPL1, DCST1, DDX39A, DHX58, DLG5, DPP4, DTX4, DUSP1, DUSP22, DUSP3, EMILIN1, ENPP3, ERBIN, EZR, F1S342, F2RL1, FAM3A, FAM76B, FBN1,
FBXL2, FBXW7, FER, FGL1, FGR, FN1, FOXJ1, FOXP3, FSTL3, FYN, GBP1, GCSAM, GIGYF2, GLI3, GLMN, GPATCH3, GPER1, GPNMB, GPR108, GPR137B, GPR55, GPS2, HAVCR2, HFE, HLA-DOB,
HOXA7, HSPA8, HSPA9, IHH, IL10, IL17D, IL2, IL27RA, IL29, IL33R, IL4I1, INPP5D, INS, IRF1, ISG15, JAK3, K7GLM8, KLRD1, KLRK1, LAG3, LAPTM5, LAX1, LGALS9, LGR4, LOC100158069,
LOC100517427, LOC100519283, LOC100736569, LOC102165807, LOXL3, LPXN, LRCH1, LRRC17, LTF, LYAR, LYPLAL1, MAFB, MAPK3, MARCHF5, MC5R, MDK, METTL3, MFHAS1, MIA3, MIF, MMP12, MNDA, MUL1, MYC, NBL1,
NCK1, NECTIN4, NFKBIL1, NLRC5, NLRP2B, NLRP4, NLRP6, NMI, NPLOC4, NR1D1, NR1H3, OAS1, OGT, OTOP1, OTUD4, PADI2, PAG1, PARP1, PARP14, PARP3, PDCD1, PDCD1LG2, PELI2, PIM1, PLA2G2A,
PLA2G2D, PLA2G2F, PLA2G5, PLD3, PLD4, PPP6C, PPT1, PRKAR1A, PRKDC, PSMA1, PSMB4, PTGER4, PTPN11, PTPN22, PTPN6, PTPRC, PTPRJ, PVRIG, QKI, RAB7B, RARA, RC3H1, RC3H2, RIOK3, RNF115,
RNF125, RNF170, RNF39, RUNX3, SAMHD1, SAMSN1, SARM1, SCRIB, SEC14L1, SELENOS, SERPINB9, SERPING1, SFRP1, SH2D1A, SLA2, SLAMF1, SLIT2, SMAD6, SMAD7, SMPDL3A, SMPDL3B, SMURF2, SOX11, SPINK5, SPSB3,
SQSTM1, SRC, STAP1, STAT2, STAT5A, TAFA3, TARBP2, TAX1BP1, TBX21, TCTA, TGFB1, TGFB2, TGFB3, THBS1, TIGIT, TIPE2, TKFC, TLR6, TMBIM6, TMEM131L, TMEM176A, TMEM178A, TNF, TNFAIP3, TNFAIP6,
TNFRSF13B, TRAFD1, TREM2, TREX1, TRIB1, TRIM21, TRIM32, TRIM65, TSC22D3, TSPAN6, TTLL12, TYRO3, TYROBP, UBASH3A, UBQLN1, UFL1, USP15, USP18, USP38, USP5, VSIG4, VSIR, VTCN1, YTHDF2, YWHAZ,
ZBTB7B, ZC3H8, ZDHHC18, ZFPM1, ZNFX1, ZNRF4

Identifier: GO:0002683
Synonyms: down regulation of immune system process; down-regulation of immune system process; downregulation of immune system process
Parent terms: is a regulation of immune system process; is a negative regulation of biological process
Regulates: negatively regulates immune system process
Child terms with annotated genes: negative regulation of antigen processing and presentation (4); negative regulation of leukocyte migration (27); negative regulation of leukocyte activation (86); negative regulation of immune effector process (62); negative regulation of toll-like receptor signaling pathway (15); negative regulation of toll-like receptor 2 signaling pathway (3); negative regulation of toll-like receptor 4 signaling pathway (8); negative regulation of toll-like receptor 5 signaling pathway (1); negative regulation of cytoplasmic pattern recognition receptor signaling pathway (46); negative regulation of immune response (103); negative regulation of antigen receptor-mediated signaling pathway (26); negative regulation of activation-induced cell death of T cells (1); negative regulation of hemopoiesis (53)
